Organism: Homo sapiens
Source: Gene Ontology annotations
Aspect: biological process
Evidence codes: IDA direct assay; TAS traceable author statement

Genes annotated directly (5):
- ANG (angiogenin): involved in, TAS
- DICER1 (dicer 1, ribonuclease III): involved in, TAS
- ELAC2 (elaC ribonuclease Z 2): involved in, TAS
- POP1 (POP1 ribonuclease P/MRP subunit): involved in, IDA PMID:8918471
- SLFN13 (schlafen family member 13): involved in, IDA PMID:29563550

Further genes annotated to more specific terms (8):
EXOSC7, EXOSC3, TRNT1, EXOSC2, EXOSC9, ZCCHC7, EXOSC8, EXOSC10

GO term: tRNA decay
The chemical reactions and pathways resulting in the breakdown of tRNA, transfer RNA, a class of relatively small RNA molecules responsible for mediating the insertion of amino acids into the sequence of nascent polypeptide chains during protein synthesis.
Identifier: GO:0016078
Synonyms: tRNA breakdown; tRNA catabolic process; tRNA catabolism; tRNA degradation
Parent terms: is a tRNA metabolic process; is a RNA catabolic process
Child terms with annotated genes: tRNA surveillance (8)
